Organism: Aspergillus nidulans FGSC A4
Source: Gene Ontology annotations
Aspect: biological process
Evidence codes: IBA biological aspect of ancestor; IEA electronic annotation; IMP mutant phenotype

Genes annotated directly (6):
- ANIA_01237 (recombinase RAD51): involved in, IEA | acts upstream of or within, IMP PMID:3523224
- ANIA_05165 (protein uvsD): acts upstream of or within, IMP PMID:3523224
- ANIA_07296 (protein bimD): acts upstream of or within, IMP PMID:8375649
- ANIA_10635 (chromatin-binding protein CTF4): involved in, IBA | acts upstream of or within, IMP PMID:15654119
- atrA (protein kinase MEC1): involved in, IBA | acts upstream of or within, IMP PMID:3523224; IMP PMID:8543032
- uvsH: involved in, IBA; IEA | acts upstream of or within, IMP PMID:3523224; IMP PMID:8543032

Genes annotated directly: involved in, IEA (68):
- acnA
- alkA (DNA-3-methyladenine glycosylase II)
- ANIA_00556 (MRX complex nuclease subunit)
- ANIA_00582 (putative replication factor-a protein)
- ANIA_00881 (putative CUE domain protein)
- ANIA_00957 (uncharacterized protein)
- ANIA_01231 (DNA-directed DNA polymerase beta)
- ANIA_02087 (protein musN)
- ANIA_02527 (isochorismatase family protein family)
- ANIA_02935 (chromatin modification-related protein EAF6/MEAF6)
- ANIA_03144 (protein vps19)
- ANIA_03373 (Y-family DNA polymerase)
- ANIA_03619 (MRX complex DNA-binding subunit)
- ANIA_03629 (putative formamidopyrimidine-DNA glycosylase)
- ANIA_03890
- ANIA_03909
- ANIA_03947 (DNA-(apurinic or apyrimidinic site) lyase APN1)
- ANIA_03951 (uncharacterized protein)
- ANIA_04283 (TFIIH/NER complex subunit SSL1)
- ANIA_04331
- ANIA_04399 (E2 SUMO-conjugating protein UBC9)
- ANIA_04587 (MGMT family protein)
- ANIA_04678 (DNA-directed DNA polymerase eta)
- ANIA_04736 (DNA-(apurinic or apyrimidinic site) lyase APN2)
- ANIA_04789 (DNA-directed DNA polymerase zeta catalytic subunit REV3)
- ANIA_04883 (putative DNA ligase I)
- ANIA_05112 (uncharacterized protein)
- ANIA_05617 (ssDNA-dependent ATPase MGS1)
- ANIA_05620 (putative DNA polymerase iota)
- ANIA_06054 (putative mitochondrial genome maintenance protein Mgm101)
- ANIA_06069 (DNA ligase (ATP) CDC9)
- ANIA_06114 (type-X family DNA polymerase)
- ANIA_06186 (Rad4 family protein)
- ANIA_06261 (uncharacterized protein)
- ANIA_06298 (uncharacterized protein)
- ANIA_06303 (replication factor C subunit 1)
- ANIA_06682 (8-oxoguanine glycosylase OGG1)
- ANIA_06728 (uncharacterized protein)
- ANIA_06827 (putative ssDNA binding protein Ssb3)
- ANIA_06878 (uncharacterized protein)
- ANIA_07325 (DNA-directed DNA polymerase delta POL3)
- ANIA_07423 (replication factor A subunit protein RFA1)
- ANIA_07435 (uracil-DNA glycosylase)
- ANIA_07782 (alpha-ketoglutarate-dependent dioxygenase AlkB family protein)
- ANIA_08014 (ATP dependent DNA ligase domain protein)
- ANIA_08713 (ssDNA endodeoxyribonuclease RAD1)
- ANIA_09092 (uncharacterized protein)
- ANIA_09467 (protein phosphatase 2A regulatory subunit RTS1)
- ANIA_10145
- ANIA_10322
- ANIA_10443 (putative pre-mRNA splicing factor)
- ANIA_10755 (DNA-directed DNA polymerase alpha catalytic subunit POL1)
- ANIA_10840 (endonuclease III domain-containing protein)
- ANIA_10978 (endonuclease III domain-containing protein)
- esa1
- lig4
- mph1 (3'-5' DNA helicase)
- mpt
- pif1
- pol2
- radC
- rrd1
- sitA (protein sitA)
- slx1
- slx4 (protein slx4)
- swc4
- tel1
- yaf9 (YEATS domain-containing protein YAF9)

Genes annotated directly: involved in, IBA (24):
ANIA_00076, ANIA_00304, ANIA_00596, ANIA_01668, ANIA_01961, ANIA_02163, ANIA_02256, ANIA_02969, ANIA_03620, ANIA_04072, ANIA_04348, ANIA_04555, ANIA_05216, ANIA_06076, ANIA_06517, ANIA_07538, ANIA_08064, ANIA_10518, ANIA_10523, ANIA_10794, eaf1, rad5, tof1, uvsJ

Genes annotated directly: involved in, IBA; IEA (10):
- ANIA_03035 (putative exonuclease)
- ANIA_03186 (crossover junction endodeoxyribonuclease)
- ANIA_04710 (Smc5-Smc6 complex subunit NSE4)
- ANIA_05903 (tyrosyl-DNA phosphodiesterase 1)
- ANIA_06300 (replication factor C subunit 5)
- ANIA_06583 (uncharacterized protein)
- ANIA_08876 (putative cell cycle checkpoint protein Rad17)
- dot1 (histone methyltransferase DOT1)
- fen1 (multifunctional nuclease RAD27)
- ino80 (chromatin-remodeling ATPase INO80)

Further genes annotated to more specific terms (87):
ANIA_00855, ANIA_03450, ANIA_02446, ANIA_05114, ANIA_03811, ANIA_05483, ANIA_09436, ANIA_07994, ANIA_00604, ANIA_03372, ANIA_00598, ANIA_02739, ANIA_10415, ANIA_01245, ANIA_05992, ANIA_06616, ANIA_00260, ANIA_07103, ANIA_10757, ANIA_00730, ANIA_05569, ANIA_04519, ANIA_03797, ANIA_01564, ANIA_04432,
ANIA_07465, ANIA_04272, ANIA_00138, ANIA_00103, ANIA_04161, ANIA_05235, ANIA_02491, rpt4, ANIA_10181, ANIA_02278, ANIA_08742, ANIA_06988, ANIA_06316, ANIA_02304, ku70, ANIA_00437, ANIA_05911, kin28, ANIA_06678, ANIA_08201, ANIA_01479, psf2, ANIA_10434, ANIA_07015, ANIA_02637,
ANIA_10076, ANIA_01282, ANIA_05751, ANIA_07759, ANIA_00126, ANIA_10621, rad14, ANIA_01708, ANIA_00228, ANIA_10962, ANIA_05479, ANIA_10017, ANIA_07308, psf1, adaB, ANIA_10677, sld5, ANIA_06070, ANIA_07499, ANIA_00387, ANIA_04365, msh3, mus81, ANIA_01221, ANIA_02973,
chl1, ku80, ANIA_02139, ANIA_05092, ANIA_03129, ANIA_08259, ANIA_00872, ANIA_10497, ANIA_10240, ANIA_02214, ANIA_09091, ANIA_03062

GO term: DNA repair
The process of restoring DNA after damage. Genomes are subject to damage by chemical and physical agents in the environment (e.g. UV and ionizing radiations, chemical mutagens, fungal and bacterial toxins, etc.) and by free radicals or alkylating agents endogenously generated in metabolism. DNA is also damaged because of errors during its replication. A variety of different DNA repair pathways have been reported that include direct reversal, base excision repair, nucleotide excision repair, photoreactivation, bypass, double-strand break repair pathway, and mismatch repair pathway.
Identifier: GO:0006281
Parent terms: is a DNA metabolic process; is a DNA damage response
Child terms with annotated genes: single strand break repair (2); recombinational repair (52); DNA synthesis involved in DNA repair (5); base-excision repair (17); nucleotide-excision repair (35); pyrimidine dimer repair (2); mismatch repair (15); double-strand break repair (76); DNA alkylation repair (5); interstrand cross-link repair (14); mitochondrial DNA repair (3); DNA replication proofreading (2); UV-damage excision repair (9); protein-DNA covalent cross-linking repair (1)
